Organism: Sus scrofa
Source: Gene Ontology annotations
Aspect: biological process
Evidence codes: IEA electronic annotation

Genes annotated directly (1):
- AZIN2 (antizyme inhibitor 2): involved in, IEA

GO term: trans-Golgi network membrane organization
A process which results in the assembly, arrangement of constituent parts, or disassembly of a trans-Golgi network membrane.
Identifier: GO:0098629
Parent terms: is a membrane organization
